Organism: Dictyostelium discoideum
Source: Gene Ontology annotations
Aspect: molecular function
Evidence codes: IBA biological aspect of ancestor

Genes annotated directly (1):
- DDB_G0271376 (hypothetical protein): enables, IBA

GO term: ADP-ribose pyrophosphatase activity
Catalysis of the reaction: ADP-ribose + H2O = AMP + ribose-1-phosphate.
Identifier: GO:0080041
Synonyms: ADP-ribose pyrophosphohydrolase activity
Parent terms: is a ADP-sugar pyrophosphatase activity
